iModulon: ArcR iModulon
Species: Staphylococcus aureus USA300
Database: iModulonDB, dataset staph_precise165
Regulator: ArcR
Function: AA/Nucleotide Metabolism
Category: regulatory
Overlap with the known regulon: precision 100%, recall 100%
Method: independent component analysis of an RNA expression compendium
Expression variance explained: 0.33%

Member genes:
- arcR (USA300HOU_RS14300): transcriptional regulator [Transcription]
- arcC (USA300HOU_RS14305): carbamate kinase 2 [Amino acid transport and metabolism]
- arcD (USA300HOU_RS14310): arginine-ornithine antiporter [Amino acid transport and metabolism]
- arcB (USA300HOU_RS14315): ornithine carbamoyltransferase [Amino acid transport and metabolism]
- arcA (USA300HOU_RS14320): arginine deiminase [Amino acid transport and metabolism]
